Organism: Bos taurus
Source: Gene Ontology annotations
Aspect: biological process
Evidence codes: IEA electronic annotation

Genes annotated directly (1):
- CHRD (chordin): involved in, IEA

GO term: mesenchymal cell fate commitment
The process in which a cell becomes committed to become a mesenchymal cell.
Identifier: GO:0014030
Parent terms: is a cell fate commitment; part of mesenchymal cell differentiation
